# TUB2

Organism: Saccharomyces cerevisiae
Source: Enrichr library PPI Hub Proteins
Set type: proteins that physically interact with the named protein or belong to its complex
Resource: http://amp.pharm.mssm.edu/X2K

Genes (255):
RIX7, KAP122, FPR4, NUP2, HXT4, UFD4, MAK21, SEC16, KEL1, RPO41, LAS21, SVL3, NUP188, MET5, URA7, CKA1, DBF2, GFA1, CPA2, ERV29, SCS7, PDR15, ATG4, PHB2, RPL23A,
POB3, DPM1, IBA57, SSB2, GCD11, FUN12, ADH3, YMC2, MFT1, RPA34, SER3, TCB3, YTM1, RAD16, UBA1, ERD2, SIW14, NPR1, VPS4, PHB1, DOM34, SSK1, SSA1, ENP1, TUB3,
SMI1, SEC27, FES1, NOT5, RGR1, CCT7, ECM30, ASP1, POR1, FSF1, PRO3, PUF3, EMP24, TSC13, TIM50, RBL2, SIN3, NMD5, RRP5, GSF2, UBP1, KAP104, MSN5, APA1, CRM1,
RET2, SSL2, FUR1, ARO1, MCM5, MKK1, NIF3, KAP95, PIC2, ILV3, PRS3, RPG1, GDH1, SPT5, CDC16, LCB2, DNM1, UBP3, DBP8, THI3, APD1, PCL6, TAT1, PSA1, MAE1,
HMG1, MCM4, YEH1, SKN7, LYS12, VID27, PIM1, ALD5, WTM1, YHB1, HRB1, PHO86, TFB3, DYN3, YCP4, RBG2, RPA2, EDC3, SEC2, TOS1, SUR2, UFE1, MDS3, DBP6, LAC1,
ICE2, COG8, RIC1, CDC28, YHM2, PDR12, SSA2, UBP15, NOP58, ERG13, GCD2, GLC7, HIS4, RVS167, ALD2, ALD6, FAA4, DED1, MED1, ARP1, NPA3, RAD3, NIP7, CMK1, BRX1,
IDH2, HSP42, APC5, GCN3, SLY41, MCT1, PET9, ALD4, SKS1, PAH1, ARP7, CHC1, YML6, SNX41, SUA7, KAP114, PHO91, NOG2, NUP192, VID24, CDC9, YET1, NMD4, NAM9, MRS4,
YME2, NOG1, RPO26, SPC2, ILV2, PIR1, TMN3, SNL1, RVB2, PTM1, ALG12, RER2, PUF4, HHF1, GCN1, APL4, GCN5, ACC1, RGD1, ACS2, SEC39, FTH1, STE2, AHA1, APE2,
PMR1, CBF5, SAP185, HOM2, PHO4, DOS2, RPL18A, ERG26, ABP140, SWI6, CDC45, SET6, ATP2, RFC4, TRP3, CDC73, YLH47, FAL1, NAN1, UPS2, GPT2, YBP1, NCE102, DLS1, GCD7,
RMD9, HGH1, DED81, DCP1, UTP15, SLN1, OLE1, MET18, HRT1, GLT1, LAT1, AAP1, ERG25, NDI1, MET7, ELO3, NOP13, CSE1, MIA40, CAR1, REA1, CRD1, SKI2, PSE1, CAF40,
SEC15, SRP54, ZRC1, IXR1, PYK2
